# acetyl-CoA biosynthetic process

Organism: Mus musculus
Source: miEAA, miRPathDB GO Biological process mature

microRNAs (5):
- mmu-miR-151-5p
- mmu-miR-1936
- mmu-miR-3074-2-3p
- mmu-miR-5110
- mmu-miR-697
